Organism: Homo sapiens
Source: Harmonizome
curated annotations of genes with molecular functions

## tRNA (uridine) methyltransferase activity
Genes: ALKBH8, TRMT2A, TRMT2B, TRMT44, TRMT9B

## fumarate hydratase activity
Catalysis of the reaction: (S)-malate = fumarate + H(2)O. (Gene Ontology, GO_0004333)
Genes: LDLR

## erythropoietin receptor binding
Interacting selectively and non-covalently with the erythropoietin receptor. (Gene Ontology, GO_0005128)
Genes: EPX, RHEX

## serotonin:sodium:chloride symporter activity
Genes: SLC18A1, SLC18A2, SLC6A4

## amylase activity
Catalysis of the hydrolysis of amylose or an amylose derivative. (Gene Ontology, GO_0016160)
Genes: AMY1A, AMY1B, AMY1C, AMY2A, AMY2B

## prosaposin receptor activity
Genes: GPR37, GPR37L1

## citrate-L-glutamate ligase activity
Catalysis of the reaction: ATP + citrate + L-glutamate = ADP + phosphate + beta-citryl-L-glutamate. (Gene Ontology, GO_0072591)
Genes: RIMKLB

## ferric-chelate reductase (NADPH) activity
Catalysis of the reaction: 2 Fe3+ + NADPH = 2 Fe2+ + H+ + NADP+ . (Gene Ontology, GO_0052851)
Genes: STEAP1, STEAP2, STEAP3, STEAP4

## nucleobase binding
Interacting selectively and non-covalently with a nucleobase, any of a class of pyrmidines or purines, organic nitrogenous bases. (Gene Ontology, GO_0002054)
Genes: PPY, PYGL

## apolipoprotein A-I receptor binding
Interacting selectively and non-covalently with an apolipoprotein A-I receptor. (Gene Ontology, GO_0034191)
Genes: ABCA12, APOA1, CDC42, NR1H2

## thiol oxidase activity
Catalysis of the reaction: 4 R'C(R)SH + O2 = 2 R'C(R)S-S(R)CR' + 2 H2O. (Gene Ontology, GO_0016972)
Genes: ERO1B, GFER, P4HB, QSOX1, QSOX2

## 5,10-methylenetetrahydrofolate-dependent methyltransferase activity
Catalysis of the transfer of a methyl group to an acceptor molecule; dependent on the presence of 5,10-methylenetetrahydrofolate. (Gene Ontology, GO_0042083)
Genes: TYMS

## tRNA 2'-phosphotransferase activity
Catalysis of the reaction: 2'-phospho-[ligated tRNA] + NAD+ = mature tRNA + ADP ribose 1'',2''-phosphate + nicotinamide + H2O. This reaction is the transfer of the splice junction 2-phosphate from ligated tRNA to NAD+ to produce ADP-ribose 1'-2' cyclic phosphate. (Gene Ontology, GO_0000215)
Genes: NT5C3A, TRPT1

## 11-cis-retinal 3,4-desaturase activity
Genes: CYP27C1

## glucokinase activity
Catalysis of the reaction: ATP + D-glucose = ADP + D-glucose-6-phosphate. (Gene Ontology, GO_0004340)
Genes: HKDC1, HOOK2, HOOK3, MAP4K2, TAC4

## interleukin-3 receptor activity
Combining with interleukin-3 and transmitting the signal from one side of the membrane to the other to initiate a change in cell activity. (Gene Ontology, GO_0004912)
Genes: CSF2RB, IL3RA

## apolipoprotein receptor binding
Interacting selectively and non-covalently with an apolipoprotein receptor. (Gene Ontology, GO_0034190)
Genes: ABCA12, APOA1, APOA2, CDC42, NR1H2, PCSK9

## interleukin-16 receptor activity
Genes: CD4

## uniporter activity
Catalysis of the transport of a single molecular species across a membrane; transport is independent of the movement of any other molecular species. (Gene Ontology, GO_0015292)
Genes: MCU, MFSD1, SLC16A12

## O-fucosylpeptide 3-beta-N-acetylglucosaminyltransferase activity
Catalysis of the transfer of a beta-D-GlcNAc residue from UDP-D-GlcNAc to the fucose residue of a fucosylated protein acceptor. (Gene Ontology, GO_0033829)
Genes: LFNG, MFNG, RFNG

## phospholipase D inhibitor activity
Stops, prevents or reduces the activity of a phospholipase D, an enzyme that catalyzes the reaction: a phosphatidylcholine + H2O = choline + a phosphatidate. (Gene Ontology, GO_0060961)
Genes: SNCA

## adrenomedullin receptor activity
Combining with adrenomedullin to initiate a change in cell activity. (Gene Ontology, GO_0001605)
Genes: CALCRL, RAMP2, RAMP3

## sucrose alpha-glucosidase activity
Catalysis of the reaction: sucrose + H2O = alpha-D-glucose + beta-D-fructose. (Gene Ontology, GO_0004575)
Genes: PMEL

## protein de-2-hydroxyisobutyrylase activity
Genes: HDAC2, HDAC3

## diphosphoinositol tetrakisphosphate kinase activity
Genes: IP6K1, IP6K2, IP6K3

## glucuronate-2-sulfatase activity
Genes: ARSK

## thromboxane A2 receptor activity
Combining with thromboxane A2 (TXA(2)) and transmitting the signal across the membrane to activate an associated G-protein. (Gene Ontology, GO_0004961)
Genes: TBXA2R

## CCR7 chemokine receptor binding
Interacting selectively and non-covalently with a CCR7 chemokine receptor. (Gene Ontology, GO_0031732)
Genes: CCL19, CCL21

## ceramide kinase activity
Catalysis of the reaction: ATP + ceramide = ADP + ceramide-1-phosphate. (Gene Ontology, GO_0001729)
Genes: AGK, CERK

## glucose-6-phosphate isomerase activity
Catalysis of the reaction: D-glucose 6-phosphate = D-fructose 6-phosphate. (Gene Ontology, GO_0004347)
Genes: GNPDA1


Collection: GO Molecular Function Annotations 2025
